Gene set: Calu-1
Species: Homo sapiens
Database: Enrichr library DepMap CRISPR GeneDependency CellLines 2023
Set type: genes whose CRISPR knockout reduces the fitness of a cancer cell line
Resource: https://depmap.org/

Genes (268):
ACACA ACSL4 ADAT3 ADH5 AHCYL1 AIP ALG10B ALG5 AMY2A ANXA8L1 AP1G1 AQP7 ARHGAP11A ARHGEF7 ARID2 ARPC2 ASCC3 ATAD5 ATXN10 BARD1 BCAP31 BCAR1 BET1 BIRC6 BMAL1
BRAT1 BRCA1 BRD2 BSG C18ORF21 C9orf78 CACYBP CASC3 CCDC12 CCDC51 CCDC6 CD276 CDC25B CDH2 CDK5RAP3 CDK6 CDS2 CEP85 CERS2 CFDP1 CHCHD3 CHTF8 CIRSR CNOT9 COG2
COG4 COG6 COG7 CPAMD8 CRK CSH2 CSNK2A1 CTDNEP1 CTNNA1 CUL2 CYFIP1 DCAF15 DCTN1 DDA1 DDX19A DET1 DICER1 DNAJA1 DNLZ DOCK5 DRG1 DUXA E2F3 EAF1 EEFSEC
EFR3A EGLN1 EIF5AL1 EIF5B ELAVL1 ELMO2 ELOF1 ELOVL1 ENDOG ENO1 ERCC6L EXOC2 EXOC4 EXOC8 FANCI FBXO42 FERMT2 FGFR1OP2 FIS1 FKBP1A FOSL1 GFM1 GLRX3 GOLGA6D GOLGA8N
GOLGA8R GOLT1B GPATCH1 GPI H3C11 HAPSTR1 HDHD5 HK2 ICE2 IDH3A ILK IMMT INTS15 ITGAV ITGB5 JMJD6 KDM8 KLF16 KRABD5 KRAS KRTAP4-9 LAMTOR1 LARS2 LEMD2 LENG1
LENG8 LLPH LMNA LRRC37A2 LSM12 LSM14A MAP2K3 MCMBP MEAF6 MIOS MPHOSPH6 MRE11 MSL1 MT1F MT1X NACA2 NAF1 NASP NCKAP1 NFRKB NSMCE1 NSMCE2 NSMCE4A NSRP1 NUP188
NUP35 NUP58 ODR4 OR1D5 OR4C46 OR7G2 ORC3 PABIR1 PDS5A PFKP PGP PI4KB PIK3R4 PKN2 PLEKHM1 PNISR PNKP POLR1G POM121 POT1 POTEF PPCS PPP1CC PRAMEF18 PRCC
PRDX2 PRKAR1A PRPF39 PSMF1 PSMG1 PSTK PTK2 PTMS PTPN1 PTTG1 RAB10 RAB6A RAF1 RANBP1 RBIS RBM10 RBM15 RELA RHOA RHOC RPP25L RRAGC RSU1 SEC62 SEPHS2
SEPSECS SEPTIN9 SETD5 SGPP1 SINHCAF SLC2A1 SLC39A10 SLC4A7 SLC7A5 SLIRP SMIM3 SNRNP48 SPTLC2 SPTSSA SVBP SYNCRIP TAF1D TCERG1 TEAD1 TEFM TGIF1 THAP5 THRAP3 TIPARP TKT
TLN1 TMEM41B TNPO1 TNS3 TPRKB TRAPPC13 TRAPPC2L TRIO TRMT6 TSEN34 TSPYL5 TXNDC17 TXNRD1 UBA5 UBA6 UBE2H UBE2V1 UBIAD1 UFC1 UFL1 UFM1 UNC50 UTP14A VCL VEZT
VPS36 VPS52 VPS53 VPS54 VTI1B WAPL WDR73 WWTR1 YAP1 YBX3 YTHDF2 ZBTB7A ZC3H13 ZFX ZNF468 ZNF486 ZNF593 ZNF91
